Organism: Homo sapiens
Source: miEAA, GO Annotations indirect mature

microRNAs (925):
hsa-miR-4712-5p, hsa-miR-3121-3p, hsa-miR-195-5p, hsa-miR-873-3p, hsa-miR-6804-3p, hsa-let-7f-1-3p, hsa-miR-4433b-3p, hsa-miR-155-3p, hsa-miR-300, hsa-miR-92a-3p, hsa-miR-3613-3p, hsa-miR-129-1-3p, hsa-miR-8052, hsa-miR-216b-3p, hsa-miR-6792-3p, hsa-miR-4736, hsa-miR-18a-5p, hsa-miR-30d-3p, hsa-miR-7515, hsa-miR-656-3p, hsa-miR-32-3p, hsa-miR-485-5p, hsa-miR-1292-3p, hsa-miR-4747-5p, hsa-miR-4295,
hsa-miR-6768-3p, hsa-miR-1271-3p, hsa-miR-432-3p, hsa-miR-520h, hsa-miR-3162-3p, hsa-miR-4519, hsa-miR-4268, hsa-miR-1287-5p, hsa-miR-6818-5p, hsa-miR-382-5p, hsa-miR-4775, hsa-let-7a-3p, hsa-miR-6759-5p, hsa-miR-4724-5p, hsa-miR-4797-3p, hsa-miR-6715a-3p, hsa-miR-548h-3p, hsa-miR-2116-3p, hsa-miR-5004-3p, hsa-miR-7158-5p, hsa-miR-4472, hsa-miR-4316, hsa-miR-6864-5p, hsa-miR-939-3p, hsa-miR-203a-3p,
hsa-miR-623, hsa-miR-221-5p, hsa-miR-545-3p, hsa-miR-548x-5p, hsa-miR-513a-5p, hsa-miR-4632-3p, hsa-miR-6870-5p, hsa-miR-6866-3p, hsa-miR-4728-5p, hsa-miR-140-5p, hsa-miR-6761-5p, hsa-miR-6793-5p, hsa-miR-4265, hsa-miR-3924, hsa-miR-1910-3p, hsa-miR-6869-5p, hsa-miR-526b-5p, hsa-miR-3151-5p, hsa-let-7c-5p, hsa-miR-8055, hsa-miR-455-3p, hsa-miR-3972, hsa-miR-548ag, hsa-miR-203b-3p, hsa-miR-4266,
hsa-miR-642b-5p, hsa-miR-3201, hsa-miR-506-5p, hsa-miR-8082, hsa-miR-23a-3p, hsa-miR-6873-3p, hsa-miR-6858-5p, hsa-miR-5094, hsa-miR-128-1-5p, hsa-miR-8059, hsa-miR-494-5p, hsa-miR-3671, hsa-miR-5011-5p, hsa-miR-6758-5p, hsa-let-7e-5p, hsa-miR-4427, hsa-miR-4722-5p, hsa-miR-6770-5p, hsa-miR-212-3p, hsa-miR-4710, hsa-miR-128-3p, hsa-miR-6838-3p, hsa-miR-527, hsa-miR-4267, hsa-miR-2276-5p,
hsa-miR-4659a-3p, hsa-miR-3192-5p, hsa-miR-3691-5p, hsa-miR-1-3p, hsa-miR-136-3p, hsa-miR-8076, hsa-miR-1255b-2-3p, hsa-miR-6772-3p, hsa-miR-138-1-3p, hsa-miR-4635, hsa-miR-410-3p, hsa-miR-6133, hsa-miR-542-3p, hsa-miR-4701-5p, hsa-miR-6832-3p, hsa-miR-369-3p, hsa-miR-4436b-5p, hsa-miR-2467-5p, hsa-miR-6826-5p, hsa-miR-3934-5p, hsa-miR-324-5p, hsa-miR-4306, hsa-miR-873-5p, hsa-miR-8064, hsa-miR-1296-3p,
hsa-miR-335-5p, hsa-miR-6843-3p, hsa-miR-550a-5p, hsa-miR-6821-3p, hsa-miR-378a-3p, hsa-miR-411-3p, hsa-miR-629-5p, hsa-miR-6756-5p, hsa-miR-374c-5p, hsa-miR-4477a, hsa-miR-4713-5p, hsa-miR-365b-5p, hsa-miR-3689b-3p, hsa-miR-27a-3p, hsa-miR-29a-5p, hsa-miR-3129-3p, hsa-miR-4272, hsa-miR-148a-3p, hsa-miR-4784, hsa-miR-3689d, hsa-miR-659-5p, hsa-miR-122-3p, hsa-miR-520d-5p, hsa-miR-6780a-3p, hsa-miR-6852-5p,
hsa-miR-208b-5p, hsa-miR-6837-5p, hsa-miR-122b-5p, hsa-miR-493-3p, hsa-let-7i-5p, hsa-miR-497-5p, hsa-miR-6758-3p, hsa-miR-4755-3p, hsa-miR-4471, hsa-miR-4802-5p, hsa-miR-1277-5p, hsa-miR-491-5p, hsa-miR-5582-3p, hsa-miR-92b-3p, hsa-miR-6864-3p, hsa-miR-624-3p, hsa-miR-1-5p, hsa-miR-7109-5p, hsa-miR-26a-1-3p, hsa-miR-185-5p, hsa-miR-4678, hsa-miR-363-5p, hsa-miR-650, hsa-miR-30c-5p, hsa-miR-6807-5p,
hsa-miR-200b-5p, hsa-miR-190b-5p, hsa-miR-130a-5p, hsa-miR-200c-3p, hsa-miR-6814-5p, hsa-miR-3064-3p, hsa-miR-5583-5p, hsa-miR-154-5p, hsa-miR-127-3p, hsa-miR-3665, hsa-miR-4307, hsa-miR-4500, hsa-miR-6749-3p, hsa-miR-4796-3p, hsa-miR-32-5p, hsa-miR-4322, hsa-miR-2114-5p, hsa-miR-5189-3p, hsa-miR-320b, hsa-miR-6506-5p, hsa-miR-578, hsa-miR-6839-3p, hsa-miR-122-5p, hsa-miR-8073, hsa-miR-651-3p,
hsa-miR-6516-5p, hsa-miR-4667-5p, hsa-miR-29c-5p, hsa-miR-6742-3p, hsa-miR-1537-3p, hsa-miR-889-5p, hsa-miR-216b-5p, hsa-miR-4764-5p, hsa-miR-4690-3p, hsa-miR-3149, hsa-miR-5190, hsa-miR-98-3p, hsa-miR-8062, hsa-miR-154-3p, hsa-miR-505-3p, hsa-miR-885-5p, hsa-miR-34a-5p, hsa-miR-6766-5p, hsa-miR-3646, hsa-miR-181a-5p, hsa-miR-1911-3p, hsa-miR-203a-5p, hsa-miR-5685, hsa-miR-4795-5p, hsa-miR-92a-1-5p,
hsa-miR-4279, hsa-miR-199a-5p, hsa-miR-329-3p, hsa-miR-548ah-5p, hsa-miR-548as-3p, hsa-miR-619-5p, hsa-miR-4753-3p, hsa-miR-1298-5p, hsa-miR-663b, hsa-miR-764, hsa-miR-21-5p, hsa-miR-5572, hsa-miR-4483, hsa-miR-3681-5p, hsa-miR-4510, hsa-miR-605-5p, hsa-miR-6788-5p, hsa-miR-106a-3p, hsa-miR-34a-3p, hsa-miR-194-3p, hsa-miR-4455, hsa-miR-19a-3p, hsa-miR-503-5p, hsa-miR-1909-3p, hsa-miR-486-5p,
hsa-miR-146b-5p, hsa-miR-4430, hsa-miR-5092, hsa-miR-208a-5p, hsa-miR-181b-5p, hsa-miR-1251-5p, hsa-miR-548z, hsa-miR-4255, hsa-miR-526b-3p, hsa-miR-6130, hsa-miR-3689c, hsa-miR-3975, hsa-miR-516a-3p, hsa-miR-6867-5p, hsa-miR-7155-3p, hsa-miR-4447, hsa-miR-5192, hsa-miR-302a-3p, hsa-miR-6752-5p, hsa-miR-4694-3p, hsa-miR-494-3p, hsa-miR-4448, hsa-miR-8485, hsa-miR-3619-3p, hsa-miR-6803-5p,
hsa-miR-3180-5p, hsa-miR-6845-5p, hsa-miR-7847-3p, hsa-miR-6780a-5p, hsa-miR-6077, hsa-miR-4666a-3p, hsa-miR-718, hsa-miR-27b-3p, hsa-miR-9-5p, hsa-miR-4735-5p, hsa-let-7f-5p, hsa-miR-4760-5p, hsa-miR-6790-3p, hsa-miR-514a-3p, hsa-miR-519a-3p, hsa-miR-4456, hsa-miR-651-5p, hsa-miR-892b, hsa-miR-4685-5p, hsa-miR-4653-3p, hsa-miR-101-3p, hsa-miR-21-3p, hsa-miR-942-5p, hsa-miR-652-5p, hsa-miR-145-5p,
hsa-miR-3664-3p, hsa-miR-126-3p, hsa-miR-2467-3p, hsa-miR-4505, hsa-miR-3689a-3p, hsa-miR-519b-3p, hsa-miR-1249-5p, hsa-miR-6793-3p, hsa-miR-409-3p, hsa-miR-338-3p, hsa-miR-1260b, hsa-miR-194-5p, hsa-miR-640, hsa-miR-30c-2-3p, hsa-miR-451a, hsa-miR-4779, hsa-miR-4698, hsa-miR-4795-3p, hsa-miR-4654, hsa-miR-5787, hsa-miR-590-3p, hsa-miR-6805-5p, hsa-miR-4433a-3p, hsa-miR-3617-5p, hsa-miR-939-5p,
hsa-miR-8061, hsa-miR-339-5p, hsa-miR-6838-5p, hsa-miR-10a-5p, hsa-miR-16-1-3p, hsa-miR-6816-5p, hsa-miR-200c-5p, hsa-miR-891b, hsa-miR-374b-5p, hsa-miR-1228-3p, hsa-miR-4738-3p, hsa-miR-4680-3p, hsa-miR-6779-5p, hsa-miR-498-5p, hsa-miR-548aw, hsa-miR-149-5p, hsa-miR-1270, hsa-miR-4768-5p, hsa-miR-548an, hsa-miR-576-5p, hsa-miR-6124, hsa-miR-612, hsa-miR-3615, hsa-miR-2682-3p, hsa-miR-548aj-5p,
hsa-miR-4450, hsa-miR-935, hsa-miR-4468, hsa-miR-9500, hsa-miR-3150a-3p, hsa-miR-6809-3p, hsa-let-7c-3p, hsa-miR-4529-5p, hsa-miR-5193, hsa-miR-181c-5p, hsa-miR-6715b-3p, hsa-miR-30b-5p, hsa-miR-4539, hsa-miR-664a-3p, hsa-miR-513c-3p, hsa-miR-371b-5p, hsa-miR-6893-5p, hsa-miR-3175, hsa-miR-492, hsa-miR-193a-3p, hsa-miR-519d-3p, hsa-miR-34c-5p, hsa-miR-378g, hsa-miR-4791, hsa-miR-320c,
hsa-miR-3177-3p, hsa-miR-4516, hsa-miR-3529-3p, hsa-miR-106b-3p, hsa-miR-548c-3p, hsa-miR-512-5p, hsa-miR-7151-3p, hsa-miR-6751-5p, hsa-miR-5692b, hsa-miR-6872-5p, hsa-miR-6778-3p, hsa-miR-8079, hsa-miR-5186, hsa-miR-5585-3p, hsa-miR-106b-5p, hsa-miR-7852-3p, hsa-miR-1252-3p, hsa-miR-5688, hsa-miR-6757-3p, hsa-miR-7153-5p, hsa-miR-6880-5p, hsa-miR-1238-3p, hsa-miR-6851-5p, hsa-miR-146a-5p, hsa-miR-665,
hsa-miR-6081, hsa-miR-670-3p, hsa-miR-4717-5p, hsa-miR-3150b-3p, hsa-miR-4711-3p, hsa-miR-875-5p, hsa-miR-572, hsa-miR-4762-3p, hsa-miR-31-5p, hsa-miR-6830-5p, hsa-miR-4639-5p, hsa-miR-3180-3p, hsa-miR-5089-5p, hsa-miR-449a, hsa-miR-3614-5p, hsa-miR-6732-3p, hsa-miR-4452, hsa-miR-4768-3p, hsa-miR-7-1-3p, hsa-miR-23b-3p, hsa-miR-3919, hsa-miR-4260, hsa-miR-520d-3p, hsa-miR-302e, hsa-miR-7110-3p,
hsa-miR-200a-3p, hsa-miR-548d-3p, hsa-miR-6748-5p, hsa-miR-129-2-3p, hsa-miR-4764-3p, hsa-miR-765, hsa-let-7b-3p, hsa-miR-4453, hsa-miR-3194-5p, hsa-miR-20a-3p, hsa-miR-7150, hsa-miR-520c-3p, hsa-miR-377-5p, hsa-miR-4739, hsa-miR-7106-5p, hsa-miR-3941, hsa-miR-1470, hsa-miR-4695-5p, hsa-miR-1976, hsa-miR-1910-5p, hsa-miR-6884-5p, hsa-miR-655-3p, hsa-miR-3911, hsa-miR-34c-3p, hsa-miR-150-3p,
hsa-miR-204-5p, hsa-miR-8060, hsa-miR-4769-5p, hsa-miR-6785-5p, hsa-miR-132-3p, hsa-miR-186-5p, hsa-miR-3688-5p, hsa-miR-5696, hsa-miR-6875-5p, hsa-miR-3187-3p, hsa-miR-6730-5p, hsa-miR-548g-5p, hsa-miR-3672, hsa-miR-548aa, hsa-miR-1301-3p, hsa-miR-548t-3p, hsa-miR-320a-3p, hsa-miR-3652, hsa-miR-95-5p, hsa-miR-33a-3p, hsa-miR-377-3p, hsa-miR-106a-5p, hsa-miR-129-5p, hsa-miR-3907, hsa-miR-7111-3p,
hsa-miR-3188, hsa-miR-3714, hsa-miR-5680, hsa-miR-4291, hsa-miR-7111-5p, hsa-miR-548m, hsa-miR-766-3p, hsa-miR-2909, hsa-miR-374a-5p, hsa-miR-4425, hsa-miR-574-5p, hsa-miR-331-5p, hsa-miR-8089, hsa-miR-4763-3p, hsa-miR-4317, hsa-miR-548ac, hsa-miR-153-5p, hsa-let-7a-5p, hsa-miR-642a-5p, hsa-miR-6750-5p, hsa-miR-6842-3p, hsa-miR-496, hsa-miR-4649-5p, hsa-miR-3190-5p, hsa-miR-922,
hsa-miR-487a-5p, hsa-miR-27a-5p, hsa-miR-548f-5p, hsa-miR-376c-3p, hsa-miR-4328, hsa-miR-139-5p, hsa-miR-3681-3p, hsa-miR-3199, hsa-miR-638, hsa-miR-6511a-5p, hsa-miR-26a-5p, hsa-miR-193b-3p, hsa-miR-518c-3p, hsa-miR-23b-5p, hsa-miR-2117, hsa-miR-1285-3p, hsa-miR-29b-3p, hsa-miR-3144-3p, hsa-miR-6781-3p, hsa-miR-124-3p, hsa-miR-1226-3p, hsa-miR-23a-5p, hsa-miR-218-5p, hsa-miR-4258, hsa-miR-1207-5p,
hsa-miR-429, hsa-miR-26b-5p, hsa-miR-362-3p, hsa-miR-5583-3p, hsa-miR-384, hsa-miR-7113-3p, hsa-miR-302d-3p, hsa-miR-6780b-5p, hsa-miR-1321, hsa-miR-4296, hsa-miR-4649-3p, hsa-miR-7850-5p, hsa-miR-5588-3p, hsa-miR-98-5p, hsa-miR-7108-5p, hsa-miR-6721-5p, hsa-let-7d-5p, hsa-miR-149-3p, hsa-miR-200b-3p, hsa-miR-6860, hsa-miR-210-3p, hsa-miR-3666, hsa-miR-5010-5p, hsa-miR-628-3p, hsa-miR-548az-5p,
hsa-miR-602, hsa-miR-509-5p, hsa-miR-6872-3p, hsa-miR-548ap-3p, hsa-miR-4725-3p, hsa-miR-6499-3p, hsa-miR-20a-5p, hsa-miR-583, hsa-miR-135a-5p, hsa-miR-4793-3p, hsa-miR-8083, hsa-miR-625-5p, hsa-miR-17-3p, hsa-miR-215-5p, hsa-miR-26a-2-3p, hsa-miR-4525, hsa-miR-591, hsa-miR-6512-5p, hsa-miR-519c-3p, hsa-miR-141-3p, hsa-miR-1250-3p, hsa-miR-4276, hsa-miR-548bb-3p, hsa-miR-504-5p, hsa-miR-25-3p,
hsa-miR-4723-5p, hsa-miR-6856-5p, hsa-miR-4756-3p, hsa-miR-6849-5p, hsa-miR-6844, hsa-miR-6883-5p, hsa-miR-3120-5p, hsa-miR-6799-5p, hsa-miR-7154-5p, hsa-miR-6806-5p, hsa-miR-7113-5p, hsa-miR-603, hsa-miR-6127, hsa-miR-148b-3p, hsa-miR-548av-3p, hsa-miR-891a-3p, hsa-miR-1245a, hsa-miR-1273h-5p, hsa-miR-4731-5p, hsa-miR-155-5p, hsa-miR-205-5p, hsa-miR-634, hsa-miR-3609, hsa-miR-520e-3p, hsa-miR-8081,
hsa-miR-513a-3p, hsa-miR-7856-5p, hsa-miR-323a-5p, hsa-miR-5006-3p, hsa-miR-6762-5p, hsa-miR-543, hsa-miR-4781-3p, hsa-miR-4478, hsa-miR-142-3p, hsa-miR-524-5p, hsa-miR-197-3p, hsa-miR-1468-3p, hsa-miR-5002-3p, hsa-miR-595, hsa-miR-4292, hsa-miR-222-3p, hsa-miR-6763-5p, hsa-miR-378a-5p, hsa-miR-550a-3-5p, hsa-miR-6129, hsa-miR-6747-3p, hsa-miR-940, hsa-miR-4755-5p, hsa-miR-331-3p, hsa-miR-24-3p,
hsa-let-7b-5p, hsa-miR-302b-3p, hsa-miR-190a-3p, hsa-miR-3685, hsa-miR-487b-5p, hsa-miR-4458, hsa-miR-4723-3p, hsa-miR-30a-3p, hsa-miR-301a-5p, hsa-miR-324-3p, hsa-miR-486-3p, hsa-miR-6814-3p, hsa-miR-522-3p, hsa-miR-4756-5p, hsa-miR-505-5p, hsa-miR-6791-5p, hsa-miR-655-5p, hsa-miR-425-5p, hsa-miR-6879-5p, hsa-miR-452-5p, hsa-miR-20b-5p, hsa-miR-30c-1-3p, hsa-miR-93-5p, hsa-miR-4689, hsa-miR-370-3p,
hsa-miR-30e-3p, hsa-miR-6507-3p, hsa-miR-224-3p, hsa-miR-188-5p, hsa-miR-4691-5p, hsa-miR-6760-5p, hsa-miR-490-5p, hsa-miR-515-5p, hsa-miR-6513-3p, hsa-miR-548t-5p, hsa-miR-5187-3p, hsa-miR-6789-3p, hsa-miR-5189-5p, hsa-miR-6740-5p, hsa-miR-580-5p, hsa-miR-130a-3p, hsa-miR-7157-5p, hsa-miR-2278, hsa-miR-877-3p, hsa-miR-7849-3p, hsa-miR-1193, hsa-miR-3675-3p, hsa-miR-4486, hsa-miR-221-3p, hsa-miR-4534,
hsa-miR-6729-3p, hsa-miR-4474-3p, hsa-miR-4502, hsa-miR-3154, hsa-miR-4722-3p, hsa-miR-29c-3p, hsa-miR-664b-3p, hsa-miR-885-3p, hsa-miR-3976, hsa-miR-509-3-5p, hsa-miR-5195-3p, hsa-miR-3606-3p, hsa-miR-4433a-5p, hsa-miR-4716-5p, hsa-miR-372-5p, hsa-miR-5003-5p, hsa-miR-944, hsa-miR-6822-5p, hsa-miR-6722-3p, hsa-miR-3667-3p, hsa-miR-588, hsa-miR-520f-5p, hsa-miR-4707-3p, hsa-miR-6134, hsa-miR-4644,
hsa-miR-6886-5p, hsa-miR-125a-3p, hsa-miR-3196, hsa-miR-6868-3p, hsa-miR-205-3p, hsa-miR-6727-3p, hsa-miR-6892-3p, hsa-miR-582-3p, hsa-miR-5580-3p, hsa-miR-744-3p, hsa-miR-6808-5p, hsa-miR-6817-3p, hsa-miR-532-3p, hsa-miR-29a-3p, hsa-miR-8063, hsa-miR-6504-3p, hsa-miR-1343-3p, hsa-miR-6126, hsa-miR-1294, hsa-miR-600, hsa-miR-6731-5p, hsa-miR-302c-3p, hsa-miR-421, hsa-miR-495-3p, hsa-miR-150-5p,
hsa-miR-3117-3p, hsa-miR-92a-2-5p, hsa-miR-744-5p, hsa-miR-4487, hsa-miR-1275, hsa-miR-105-5p, hsa-miR-130b-5p, hsa-miR-152-3p, hsa-miR-2113, hsa-miR-485-3p, hsa-miR-4506, hsa-miR-616-5p, hsa-miR-4700-5p, hsa-miR-3138, hsa-miR-4641, hsa-miR-3662, hsa-miR-4659b-3p, hsa-miR-328-3p, hsa-miR-4665-5p, hsa-miR-30a-5p, hsa-miR-6878-5p, hsa-miR-6729-5p, hsa-miR-6783-3p, hsa-miR-5586-3p, hsa-miR-545-5p,
hsa-miR-411-5p, hsa-miR-770-5p, hsa-miR-4677-3p, hsa-miR-7853-5p, hsa-miR-3612, hsa-miR-4693-3p, hsa-miR-335-3p, hsa-miR-3938, hsa-miR-5703, hsa-miR-192-5p, hsa-miR-15b-5p, hsa-miR-4530, hsa-miR-133a-3p, hsa-miR-1207-3p, hsa-miR-5010-3p, hsa-miR-126-5p, hsa-miR-5584-5p, hsa-miR-539-5p, hsa-miR-142-5p, hsa-miR-3973, hsa-miR-1247-5p, hsa-miR-424-5p, hsa-miR-4670-3p, hsa-miR-217-5p, hsa-miR-7-5p,
hsa-miR-103a-3p, hsa-miR-6742-5p, hsa-miR-6840-3p, hsa-miR-6881-3p, hsa-miR-6834-5p, hsa-miR-376a-5p, hsa-miR-582-5p, hsa-miR-6769b-3p, hsa-miR-216a-3p, hsa-miR-6736-3p, hsa-miR-1343-5p, hsa-miR-7161-3p, hsa-miR-381-3p, hsa-miR-3187-5p, hsa-miR-6086, hsa-miR-1231, hsa-miR-125b-5p, hsa-miR-6807-3p, hsa-miR-6502-3p, hsa-miR-518a-5p, hsa-miR-4418, hsa-miR-3180, hsa-miR-4264, hsa-miR-4538, hsa-miR-514b-3p,
hsa-miR-484, hsa-miR-539-3p, hsa-miR-206, hsa-miR-6083, hsa-miR-301b-3p, hsa-miR-22-3p, hsa-miR-4765, hsa-miR-4257, hsa-miR-629-3p, hsa-miR-7109-3p, hsa-miR-6796-5p, hsa-miR-5571-5p, hsa-miR-5700, hsa-miR-3183, hsa-miR-4707-5p, hsa-miR-520a-3p, hsa-miR-6815-5p, hsa-miR-5698, hsa-miR-34b-5p, hsa-miR-934, hsa-miR-216a-5p, hsa-miR-3611, hsa-miR-15a-5p, hsa-miR-130b-3p, hsa-miR-1305,
hsa-miR-3929, hsa-miR-361-3p, hsa-miR-4261, hsa-miR-372-3p, hsa-miR-4789-5p, hsa-miR-20b-3p, hsa-miR-16-5p, hsa-miR-125b-1-3p, hsa-miR-10b-5p, hsa-miR-6871-5p, hsa-miR-182-5p, hsa-miR-4759, hsa-miR-615-3p, hsa-miR-487b-3p, hsa-miR-301a-3p, hsa-miR-520g-3p, hsa-miR-144-3p, hsa-miR-5692c, hsa-miR-1293, hsa-miR-607, hsa-miR-5196-5p, hsa-miR-5093, hsa-miR-8085, hsa-miR-107, hsa-miR-548s,
hsa-miR-379-3p, hsa-miR-454-3p, hsa-miR-6755-5p, hsa-miR-1827, hsa-miR-3658, hsa-miR-7159-5p, hsa-miR-6825-5p, hsa-miR-373-5p, hsa-miR-3937, hsa-let-7g-5p, hsa-miR-4469, hsa-miR-6745, hsa-miR-6797-5p, hsa-miR-17-5p, hsa-miR-4691-3p, hsa-miR-7705, hsa-miR-548l, hsa-miR-646, hsa-miR-30d-5p, hsa-miR-183-5p, hsa-miR-183-3p, hsa-miR-3169, hsa-miR-4667-3p, hsa-miR-153-3p, hsa-miR-4263,
hsa-miR-3618, hsa-miR-6865-3p, hsa-miR-3147, hsa-miR-520b-3p, hsa-miR-4310, hsa-miR-1227-3p, hsa-miR-6875-3p, hsa-miR-7-2-3p, hsa-miR-6848-3p, hsa-miR-6515-5p, hsa-miR-202-3p, hsa-miR-200a-5p, hsa-miR-3617-3p, hsa-miR-2355-5p, hsa-miR-371a-5p, hsa-miR-618, hsa-miR-423-5p, hsa-miR-375-3p, hsa-miR-3126-5p, hsa-miR-6865-5p, hsa-miR-1202, hsa-miR-4753-5p, hsa-miR-1252-5p, hsa-miR-3123, hsa-miR-3124-3p,
hsa-miR-6074, hsa-miR-211-5p, hsa-miR-370-5p, hsa-miR-6833-3p, hsa-miR-30b-3p, hsa-miR-1256, hsa-miR-214-3p, hsa-miR-550b-2-5p, hsa-miR-579-3p, hsa-miR-7977, hsa-miR-641, hsa-miR-4776-5p, hsa-miR-4434, hsa-miR-766-5p, hsa-miR-3065-5p, hsa-miR-373-3p, hsa-miR-5684, hsa-miR-4438, hsa-miR-19b-3p, hsa-miR-6516-3p, hsa-miR-7854-3p, hsa-miR-4435, hsa-miR-365a-5p, hsa-miR-4271, hsa-miR-5692a

microRNA set: canonical Wnt signaling pathway (GO:0060070)
